Organism: Homo sapiens
Source: TFLink, small-scale evidence

Targets (2):
- MYC (MYC proto-oncogene, bHLH transcription factor): inferred by curator [TRRUST]; PMID 23543057, 29087512
- RUNX1 (RUNX family transcription factor 1): inferred by curator [TRRUST]; PMID 29087512, 18474616

Transcription factor: L3MBTL1 (L3MBTL histone methyl-lysine binding protein 1)
